GO term: positive regulation of immune system process
Species: Bos taurus
Database: Gene Ontology annotations
Description: Any process that activates or increases the frequency, rate, or extent of an immune system process.
Identifier: GO:0002684
Synonyms: up regulation of immune system process; up-regulation of immune system process; upregulation of immune system process
Parent terms: is a regulation of immune system process; is a positive regulation of biological process
Regulates: positively regulates immune system process
Child terms with annotated genes: positive regulation of antigen processing and presentation (3); positive regulation of tolerance induction (2); positive regulation of leukocyte migration (60); positive regulation of leukocyte activation (161); positive regulation of immune effector process (126); positive regulation of neutrophil apoptotic process (3); positive regulation of immune response (374); positive regulation of hemopoiesis (73)
Aspect: biological process
Further genes annotated only to more specific terms: 519
Evidence codes: IEA electronic annotation

Genes annotated directly: involved in, IEA (14):
A0AAA9U1D2 AQP3 C3AR1 CD4 CD47 CD80 CSF1 IRAK3 ITCH RASGRP1 RIGI THBS1 TYROBP XRCC6
